# BALL-1

Organism: Homo sapiens
Source: Harmonizome dataset GDSC Cell Line Gene Expression Profiles
Set type: cell line
Association: gene-cell line associations by differential expression of gene across cell lines
Measurement: gene expression by microarray

Human acute lymphoblastoid leukemia cell line from peripheral blood. (BRENDA Tissue and Enzyme Source Ontology, BTO_0001148)

High expression (414):
CXXC1, ATF5, COPS7B, SPIB, KYAT1, GGA1, DOK3, BCL2, FBXO46, DENND4B, REPIN1, SH2D3C, TXNL1, GSC2, PMF1, ATG4B, IGHM, BCL2L11, POU2F2, MAP4K2, NFKBIE, GPER1, PDCD4, NARS1, ZNF142,
ARHGEF1, PDS5A, PMAIP1, WDR7, IGHD, ARFGAP1, RIPOR1, IQSEC1, ADAM28, ARHGEF7, SYMPK, DHTKD1, TRAF4, ST6GALNAC4, CRY2, KDM4B, IKBKE, RASAL1, TFEB, GPR18, LRCH4, FADS3, ARAP1, WIPI2, LY9,
SLC37A1, FCMR, TRA2A, WHRN, RALGPS2, VPS4B, ADORA2A, PYGM, FCRL2, MAST3, HPS1, MAP4K1, FCHO1, SHMT2, ZBTB17, FOLR2, LDLRAP1, BTG2, IQCB1, ADM2, PLK3, ZNF276, PHACTR1, COX6B1, SLC22A14,
H4C13, CLK2, FECH, BAIAP3, ERCC1, HCLS1, SND1, RELB, NSG1, CNOT3, RNF126, SULT1A3, CAPN10, RASGRP2, PPFIBP2, SEC61B, HMGB1, CD180, NXPH4, NADK, SGSM3, MBD1, RHOBTB2, IKZF1, SLC12A9,
RPS16, PTMA, PPP2R3B, ARHGAP17, IGFLR1, PDYN, IGL, ACOX3, NUMA1, RPS3, FBXO41, PMS2P3, FCHSD2, RAB11B, PDCD1, CLASRP, KLK3, LILRA4, POU2F1, PPIA, GMPPA, APBA3, LSS, MYBL2, TYK2,
CPSF4, SUGP1, TAS2R3, DUSP22, RPS6KA1, BCS1L, NDOR1, PRB4, TUT1, SIT1, DNASE1L3, LRRK1, IRF2BP1, ATF7, GMIP, UCP2, ABCB9, CD84, PIGN, KCNK10, CDV3, KIF21B, WNT8B, MBD2, MEF2B,
RUBCN, PCNT, ZNF672, ARPC2, MFNG, GGA3, NECTIN1, HSD17B7, TNFRSF13B, PPP5C, TCF4, SND1-IT1, TBC1D5, PABPC1, POLD2, SBF1, U2SURP, INPP5E, CENPM, GTPBP6, DGKZ, TOP3B, PLA2G2E, TNFRSF4, SEMA4A,
SMPD3, SLC66A1, ENO3, CTBP1, TRPM2, RPS19, SERP1, SRRT, RNPEPL1, N4BP3, F9, TRMT2A, STK10, TCF3, PAOX, SCAMP3, BCKDHA, NFX1, UAP1L1, TFEC, KLK2, RPL9, CD37, VWF, TCL1A,
CIITA, SLC2A6, MEF2D, TERT, CD79A, ESR2, DDX31, CCL4, CCDC28B, NOC4L, FKBP6, GPATCH1, NUP210, ARHGAP33, INPP5B, CCDC82, LRRC61, NUDT1, ATP5MC2, ZNF692, CBX4, KDM8, CD19, DPEP2, SLC25A16,
B3GALT1, CRP, RPS11, BANK1, ST6GAL1, HNRNPUL1, SNRPD2, TMEM160, NRF1, ADAM8, RAB4B, SUPT5H, RPS10, QPCTL, HCK, PMS2P1, LMAN1L, NACC1, RPL27A, RPL17, ABCG1, NFATC1, MRTFA, LILRA6, GHRHR,
CBFA2T3, ICOSLG, KLHDC4, PRKY, SREBF2, CD72, HERPUD1, BBC3, KRT85, FOXL1, MAG, CDK10, LMTK2, NSUN5P2, ITM2C, DRP2, PRMT7, LONP1, RPS15, KREMEN2, SF1, IL5RA, ERCC2, LIG1, GOLGB1,
BCL2L10, PI4KB, PPEF2, SEC24C, PRKCG, NSUN5P1, CTAGE1, FDPS, ARHGAP25, DAPP1, SRRM2, YY1AP1, RPL12, HIVEP1, IQSEC2, FDFT1, SYNPO2L, ARF1, LIPE, SNAPC4, NTN1, CYTH4, PDE4A, ZNF324B, FAU,
ZCCHC2, VOPP1, ZBTB39, ZNF107, RPS27, RNF2, SP140, P2RX2, CHAC1, INPP5D, DIP, PNKP, CSK, ANP32B, CTTNBP2NL, MYBPC2, CD79B, ARMC6, RPS20, ADAM7, LOC390998, PARVB, LBR, AMPD2, RHBDF2,
TGIF2, TRAPPC6A, IL26, RPL37, CA1, MAPK8IP3, MICAL1, CHST2, EHD1, NFATC4, ZHX2, PNOC, ATP5F1A, CNGB3, CYFIP2, CHAD, RPL13, DTNB, ETV2, UQCR11, SH3BP2, BLK, TSPAN32, LIMD2, SLC12A3,
LAX1, ARHGAP24, UBE2K, SMARCB1, RPLP2, DENND1C, WAS, HILPDA, PASK, FCAR, SSTR5, TRAF3, ADAP1, DND1, PIM2, ANGPTL7, SEC61A2, CYSLTR2, CLDN15, TRPC2, RNASE6, DNAH17, OR2J2, TRHR, PRSS50,
DEDD, URB2, MVK, GM2A, CXCR5, SMAD2, SLC1A6, POLM, DMWD, SQLE, TELO2, IGHG1, NOTCH4, EIF3L, H3C11, KLF2, SEPTIN7, LINC00652, PLA2G15, GNAZ, TPSG1, ADH1B, ALDH5A1, MSRB1, MPL,
DYM, IL10RA, FGF17, CD1E, KIAA0040, PCDHGA9, ATXN2L, PLCG2, MKNK2, CEP70, NUCKS1, CEP295, GPLD1, PTPN6

Low expression (172):
VPS13D, RTF1, GTF2H5, TCP1, EIF4G2, MRPL17, SLC20A2, LIPT1, TMEM115, CDC42BPA, ZNF41, HNRNPH2, IFNGR1, TMEM14B, KCNJ5, TTC19, FMR1, ZSCAN31, LRFN3, PLPPR2, ARHGAP5, TVP23B, LZTS3, MED9, GLO1,
RAB23, ARFGEF2, NECTIN2, NR2C2, TMEM87A, ACYP2, DERL2, ERGIC2, CCDC47, UGP2, BTD, TNIK, FZD4, ACVR1, UBTD1, BSG, PDE4DIP, GLMN, RPS6KB1, NKX3-1, TAB1, CSNK1A1, GNAQ, PGRMC1, COPS3,
RBFOX2, RIN2, MYO10, CST3, ITGA6, RAPGEF2, SERINC1, POGLUT2, ASAP1, REEP5, MRPL18, CBR3, PPP1CB, BBS7, ZCCHC14, TPM1, EMC3, LRP12, ANXA2P3, KLRF1, SIX2, ACOX1, TSPYL1, TMEM50B, MAP4K3,
PSMD12, PTS, KPNA3, WWC1, TWF1, CNIH1, RHOA, LRRC8E, DYNLT1, SPCS1, PTGES3, TMBIM6, BPNT2, MIER2, ZMPSTE24, PIK3C2A, FAF1, ATP1A1, HBS1L, TOR1B, MITF, ZFP37, PCNP, ADCY9, HNRNPF,
CPD, RWDD3, CHMP5, LGALS4, TFCP2, YIPF6, YES1, AMOTL2, SMAD1, MAP2K4, CDRT4, ZNF112, DBNDD2, POFUT1, SOWAHC, SEPTIN11, PLD1, PSMB6, ITGAV, PPP4R3B, SUMO4, PSG9, GLT8D1, CLTC, ASPH,
PTPN14, IGF2BP2, LEPROT, AVPI1, RNF103, PCNX2, SUOX, CSAD, CILK1, CDKN2C, TFB2M, PAFAH2, PDIA3, ALDH18A1, BMP2, ANO10, C5AR1, ZNF33B, HERC6, ZNF75D, BAHD1, DLG5, DDI2, MATCAP2, PREX2,
SPSB1, PERP, UEVLD, RCAN3, TNFRSF12A, TSPAN9, PSMD5, HACD3, SEPTIN10, CILP, RNF11, PLSCR1, PDCD5, TPST2, WDFY3, FHL2, INPP1, PPFIBP1, CLDND1, DLX2, GDE1, TNFRSF8
